Organism: Homo sapiens
Source: miEAA, miRPathDB GO Cellular component mature

microRNAs (2):
hsa-miR-31-5p, hsa-miR-548e-5p

microRNA set: glycosylphosphatidylinositol-N-acetylglucosaminyltransferase (GPI-GnT) complex
